Phenotype: body size variant
Species: Caenorhabditis elegans
Database: WormBase phenotype annotations
Description: Animals exhibit variations in the physical dimensions of its body compared to control animals of the same developmental stage.
Identifier: WBPhenotype:0000231
Parent terms: is a body morphology variant
Child terms with annotated genes: squat (2); scrawny (22); large (220); body length variant (1130); body width variant (1263); body proportion variant (4)
Further genes annotated only to more specific terms: 1368

Genes whose perturbation gives this phenotype (16):
- ceh-60 (Homeobox protein ceh-60): (allele) WBPaper00065275
- cnb-1 (EF-hand domain-containing protein;Protein phosphatase 2B regulatory subunit cnb-1): (allele) WBPaper00031862
- daf-2 (Insulin-like receptor subunit beta;Protein kinase domain-containing protein;receptor protein-tyrosine kinase): (allele) WBPaper00046170
- dpy-11 (Thioredoxin-related transmembrane protein 1): (allele) WBPaper00001328
- eya-1 (Protein phosphatase eya-1): (allele) WBPaper00026796
- lmn-1 (Lamin-1): (RNAi) WBPaper00061779
- pat-2 (Integrin alpha pat-2): (RNAi) WBPaper00030828
- rib-2 (Exostosin-like-3 homolog): (allele) WBPaper00005733
- sma-2 (Dwarfin sma-2;MH2 domain-containing protein): (allele) WBPaper00047093
- sqt-1 (Cuticle collagen sqt-1): (allele) WBPaper00001328
- tax-6 (Serine/threonine-protein phosphatase 2B catalytic subunit): (allele) WBPaper00031862
- trh-1 (THR-like peptide hormone): (allele) WBPaper00051195
- trhr-1 (Thyrotropin-releasing hormone receptor): (RNAi) WBPaper00051195
- uba-1 (E1 ubiquitin-activating enzyme): (allele) WBPaper00032030
- unc-13 (Phorbol ester/diacylglycerol-binding protein unc-13;Protein kinase C): (allele) WB:WBVar00241694
- vrp-1 (Vitellogenin Regulating Protein): (allele) WBPaper00065275
